Relations of Homo sapiens SLC12A8 in curated interaction databases, through Pathway Commons

SLC12A8 interacts with C5AR1 (BioGRID) [PMID 33961781]; CRY1 (IntAct) [PMID 23133559]; EPS8L2 (BioGRID) [PMID 33961781]; FFAR1 (BioGRID) [PMID 33961781]; GPR182 (BioGRID) [PMID 33961781]; NGEF (IntAct/BioGRID) [PMID 28514442, 33961781]; PAX6 (IntAct/BioGRID) [PMID 32296183]; SLC27A3 (BioGRID) [PMID 33961781].